Organism: Homo sapiens
Source: Harmonizome dataset DISEASES Text-mining Gene-Disease Association Evidence Scores
Set type: disease
Association: gene-disease associations from automated text-mining of biomedical literature
Measurement: association by text-mining

Genes (25):
- AQP10 (aquaporin 10)
- ABCB8 (ATP binding cassette subfamily B member 8)
- OR2H2 (olfactory receptor family 2 subfamily H member 2)
- PSMB9 (proteasome 20S subunit beta 9)
- ABCF2 (ATP binding cassette subfamily F member 2)
- HSF2 (heat shock transcription factor 2)
- CD53 (CD53 molecule)
- ABCA3 (ATP binding cassette subfamily A member 3)
- HGS (hepatocyte growth factor-regulated tyrosine kinase substrate)
- ADA (adenosine deaminase)
- IL23A (interleukin 23 subunit alpha)
- NOD2 (nucleotide binding oligomerization domain containing 2)
- PLA2G4A (phospholipase A2 group IVA)
- ABCC4 (ATP binding cassette subfamily C member 4 (PEL blood group))
- ABCC6 (ATP binding cassette subfamily C member 6)
- SMUG1 (single-strand-selective monofunctional uracil-DNA glycosylase 1)
- CD79A (CD79a molecule)
- SDC1 (syndecan 1)
- CRP (C-reactive protein)
- HPSE (heparanase)
- S100A9 (S100 calcium binding protein A9)
- ABCA1 (ATP binding cassette subfamily A member 1)
- CD4 (CD4 molecule)
- THY1 (Thy-1 cell surface antigen)
- ALB (albumin)

Set: intestinal tuberculosis
A gastrointestinal tuberculosis that involves diffuse mucosal fold thickening, formation of ulcers and fistulae located_in intestine. The infection has_symptom abdominal pain, has_symptom gastrointestinal bleeding, has_symptom nausea and has_symptom vomiting. (Human Disease Ontology, DOID_13282)
